Organism: Drosophila melanogaster
Source: Alliance of Genome Resources disease annotations
Evidence codes: IEA electronic annotation

Associated genes (17):
- Atf-2 (Activating transcription factor-2): implicated via orthology, IEA based on Atf2 (Mmu)
- nec (necrotic): marker via orthology, IEA based on Agt (Rno)
- Nos (Nitric oxide synthase): marker via orthology, IEA based on Nos2 (Rno)
- Spn27A (Serpin 27A): marker via orthology, IEA based on Agt (Rno)
- Spn28B (Serpin 28B): marker via orthology, IEA based on Agt (Rno)
- Spn28Da (Serpin 28Da): marker via orthology, IEA based on Agt (Rno)
- Spn28F (Serpin 28F): marker via orthology, IEA based on Agt (Rno)
- Spn31A (Serpin 31A): marker via orthology, IEA based on Agt (Rno)
- Spn38F (Serpin 38F): marker via orthology, IEA based on Agt (Rno)
- Spn42Dc (Serpin 42Dc): marker via orthology, IEA based on Agt (Rno)
- Spn42Dd (Serpin 42Dd): marker via orthology, IEA based on Agt (Rno)
- Spn43Aa (Serpin 43Aa): marker via orthology, IEA based on Agt (Rno)
- Spn47C (Serpin 47C): marker via orthology, IEA based on Agt (Rno)
- Spn53F (Serpin 53F): marker via orthology, IEA based on Agt (Rno)
- Spn55B (Serpin 55B): marker via orthology, IEA based on Agt (Rno)
- Spn88Ea (Serpin 88Ea): marker via orthology, IEA based on Agt (Rno)
- Spn88Eb (Serpin 88Eb): marker via orthology, IEA based on Agt (Rno)

Disease: meconium aspiration syndrome
A lung disease that is characterized by a newborn breathing in a mixture of meconium and amniotic fluid into the lungs around the time of delivery.
Identifier: DOID:11049
Synonyms: meconium aspiration; meconium inhalation; neonatal aspiration of meconium
Parent terms: is a syndrome; is a Lung Injury; is a Fetal Diseases; is a Infant, Newborn, Diseases; is a Respiration Disorders
